abnormal ilium wing morphology
Mus musculus, Mouse Genome Informatics, Mammalian Phenotype annotations of single-gene genotypes

any structural anomaly of the large, expanded (wing-like) portion of the ilium which bounds the greater pelvis laterally

Identifier: MP:0030852
Synonyms: abnormal iliac blade morphology; abnormal ilium ala morphology
Parent terms: is a abnormal ilium morphology

Genes whose perturbation gives this phenotype (1):
- Sh3pxd2b (SH3 and PX domains 2B): Sh3pxd2b<Gt(GST_1527_E5)Lex>/Sh3pxd2b<Gt(GST_1527_E5)Lex> PMID:20137777
